Organism: Danio rerio
Source: FishEnrichr library WikiPathways 2018
Set type: genes taking part in a curated pathway

Genes (12):
acsl3b, eci1, hadhaa, acsl1a, acadl, acadm, acsl4a, slc25a20, hadh, pecr, scp2a, acads

Set: Mitochondrial LC-Fatty Acid Beta-Oxidation WP498
